Compound: TRIDIHEXETHYL
Species: Homo sapiens
Database: Probes & Drugs

Targets (7):
- CHRM3 (cholinergic receptor muscarinic 3): antagonist; drug target
- CHRM1 (cholinergic receptor muscarinic 1): antagonist; cellular pActivity 8.08
- CHRM5 (cholinergic receptor muscarinic 5): binding agent
- CYP2D6 (cytochrome P450 family 2 subfamily D member 6 (gene/pseudogene)): biochemical pActivity 7.7
- CHRM2 (cholinergic receptor muscarinic 2): antagonist; biochemical pActivity 7.82
- AMPC: biochemical pActivity 6.2
- KCNH2 (potassium voltage-gated channel subfamily H member 2): biochemical pActivity 4.89
